Organism: Drosophila melanogaster
Source: Alliance of Genome Resources curated wild-type expression

Genes expressed here (1):
- dpr10 (defective proboscis extension response 10): (third instar larval stage, in situ reporter) PMID:30714906

Further genes annotated to more specific terms (56):
Con, gsb-n, htl, Pax, ko, l(3)H94, Kr, lms, slou, nau, caps, cact, spz5, tey, Wnt4, mtSSB, dsx, NetB, bon, Poxm, Mp20, sd, Ip6k, Nep4, unc-45,
side-VI, Sulf1, dpp, NetA, fray, ago, TyrRII, Lnk, CaMKII, side-IV, Ten-m, CG6867, mspo, NT1, drl, Tl, ap, eve, Csp, Wnt5, dl, Act57B, Ptx1, nSyb, vg,
spz, Drl-2, org-1, rost, kn, shakB

Structure: hypodermal muscle of A1-7
Muscles that are part of the body wall of larval abdominal segments A1-7. These muscles are usually innervated by three motorneurons: a specific glutamatergic motor neuron via type Ib terminal boutons, a common glutamatergic motor neuron via type Is boutons and a common modulatory motorneuron via type II or III terminal boutons.
Identifier: FBbt:00059150
Synonyms: body wall muscle
Parent terms: is a hypodermal muscle of larval abdomen; part of larval abdominal segment A1-7
Child terms with annotated genes: A1-7 acute muscle (22); A1-7 longitudinal muscle (30); A1-7 oblique muscle (18); A1-7 transverse muscle (25); hypodermal muscle of larval abdominal 1 (9); hypodermal muscle of larval abdominal 2 (10); hypodermal muscle of larval abdominal 3 (1); hypodermal muscle of larval abdominal 7 (10); SN innervated muscle of A1-7 (27); ISN innervated muscle of A1-7 (36); TN innervated muscle of A1-7 (5); hypodermal muscle cell of A1-7 (56)
